# intermediate filament cytoskeleton

Organism: Sus scrofa
Source: Gene Ontology annotations
Aspect: cellular component
Evidence codes: IEA electronic annotation

Cytoskeletal structure made from intermediate filaments, typically organized in the cytosol as an extended system that stretches from the nuclear envelope to the plasma membrane. Some intermediate filaments run parallel to the cell surface, while others traverse the cytosol; together they form an internal framework that helps support the shape and resilience of the cell.

Genes annotated directly: located in, IEA (21):
C12orf54 DES DISC1 DST EPPK1 GFAP KATNAL2 KRT15 KRT17 KRT19 KRT4 KRT8 KRT80 KRT84 NES PADI6 PKN2 PRKCE S100A8 SYNE2 ZBTB35

Further genes annotated to more specific terms (109):
LOC100626722 KRT82 LOC100515166 LOC102164863 LMNTD2 A0A287A7I5 TLK2 LOC110255272 LDLRAP1 BFSP1 EVPL BFSP2 GPER1 LOC100621351 LOC100524022 PRPH LOC100517674 F1S0J5 KRT77 KRT72 KRT40 UPP2 LOC100518807 LOC110256282 KRT32
LOC100625858 A0A286ZU26 A0A8W4FGQ6 LOC100523275 KRT18 A0A5G2RJ22 KRT35 KRTAP24-1 I3LQH1 KRT24 JUP LOC110255312 LOC100737483 LOC102160031 F1RZX5 MACF1 KRT5 FBF1 KRT10 LOC100623387 LOC110256009 KRT74 CSNK1A1 VIM I3LR68
LOC100525573 KRT75 A0A287BH52 A0A287BBT4 LOC110256008 KRTAP27-1 LOC100737030 INA KRT23 KRT34 NEFM KRTAP29-1 LOC100621844 LOC100523123 KRT25 A0A8W4FEI7 LMNB1 LOC106504189 SYNC KRT3 A0A286ZZR0 KRT1 MNS1 A0A8W4FGV4 KRTAP11-1
DSP KRT79 LOC100155249 NEFH SLC1A4 LOC100621639 KRT78 LOC106507258 KRTAP3-1 GJA1 LOC100623490 A0A287B9E4 SACK1H NEFL LOC100516036 NRP1 LOC110260665 KRT71 LOC100523670 A0A287ALM4 KRT2 LOC102164968 A0A8W4FPM7 TCHP KRT27
LOC100623393 KRT26 A0A287AWN2 KRT73 KRT28 A0A287BCH5 KRT12 KRT39 PPL

Identifier: GO:0045111
Parent terms: is a cytoskeleton
Child terms with annotated genes: intermediate filament (121); postsynaptic intermediate filament cytoskeleton (3); presynaptic intermediate filament cytoskeleton (1)
